microRNA set: N-acylphosphatidylethanolamine-specific phospholipase D activity (GO:0070290)
Species: Homo sapiens
Database: miEAA, GO Annotations indirect mature

microRNAs (23):
hsa-miR-1256 hsa-miR-4720-5p hsa-miR-17-5p hsa-miR-4770 hsa-miR-6793-3p hsa-miR-6806-3p hsa-miR-3928-5p hsa-miR-143-3p hsa-miR-539-3p hsa-miR-4799-3p hsa-miR-193b-3p hsa-miR-127-5p hsa-miR-6088 hsa-miR-1-5p hsa-miR-892b hsa-miR-6792-5p hsa-miR-5588-5p hsa-miR-485-3p hsa-miR-7108-3p hsa-miR-4756-3p hsa-miR-1229-3p hsa-miR-100-3p hsa-miR-193a-3p
